Kinase: ERBB4 (erb-b2 receptor tyrosine kinase 4)
Species: Homo sapiens
Database: KEA3, HIPPIE library
Content: binding partners from HIPPIE

Interacting proteins (115):
- ANKS1A (ankyrin repeat and sterile alpha motif domain containing 1A)
- TAB2 (TGF-beta activated kinase 1 (MAP3K7) binding protein 2)
- PLCG1 (phospholipase C gamma 1)
- CBL (Cbl proto-oncogene)
- PPM1F (protein phosphatase, Mg2+/Mn2+ dependent 1F)
- EPN2 (epsin 2)
- CDC25C (cell division cycle 25C)
- PIK3R3 (phosphoinositide-3-kinase regulatory subunit 3)
- RARA (retinoic acid receptor alpha)
- MTMR9 (myotubularin related protein 9)
- HSP90AA1 (heat shock protein 90 alpha family class A member 1)
- CRKL (CRK like proto-oncogene, adaptor protein)
- PTPRR (protein tyrosine phosphatase receptor type R)
- LRIG1 (leucine rich repeats and immunoglobulin like domains 1)
- DUSP19 (dual specificity phosphatase 19)
- WWOX (WW domain containing oxidoreductase)
- NTRK2 (neurotrophic receptor tyrosine kinase 2)
- TRO (trophinin)
- GRB2 (growth factor receptor bound protein 2)
- ABL1 (ABL proto-oncogene 1, non-receptor tyrosine kinase)
- EREG (epiregulin)
- MTMR6 (myotubularin related protein 6)
- BTC (betacellulin)
- PIK3CG (phosphatidylinositol-4,5-bisphosphate 3-kinase catalytic subunit gamma)
- ABL2 (ABL proto-oncogene 2, non-receptor tyrosine kinase)
- PTPRT (protein tyrosine phosphatase receptor type T)
- RNF41 (ring finger protein 41)
- PTPN6 (protein tyrosine phosphatase non-receptor type 6)
- ANKS1B (ankyrin repeat and sterile alpha motif domain containing 1B)
- ITCH (itchy E3 ubiquitin protein ligase)
- PPM1B (protein phosphatase, Mg2+/Mn2+ dependent 1B)
- TP53 (tumor protein p53)
- PIK3R1 (phosphoinositide-3-kinase regulatory subunit 1)
- ERBB3 (erb-b2 receptor tyrosine kinase 3)
- GRIN1 (glutamate ionotropic receptor NMDA type subunit 1)
- TGFA (transforming growth factor alpha)
- CD44 (CD44 molecule (IN blood group))
- NCK1 (NCK adaptor protein 1)
- PTPRH (protein tyrosine phosphatase receptor type H)
- SMURF2 (SMAD specific E3 ubiquitin protein ligase 2)
- HBEGF (heparin binding EGF like growth factor)
- EPN1 (epsin 1)
- HSPE1 (heat shock protein family E (Hsp10) member 1)
- HDAC6 (histone deacetylase 6)
- SYK (spleen associated tyrosine kinase)
- SH3GL3 (SH3 domain containing GRB2 like 3, endophilin A3)
- ERBB2 (erb-b2 receptor tyrosine kinase 2)
- DUSP18 (dual specificity phosphatase 18)
- SH3GLB2 (SH3 domain containing GRB2 like, endophilin B2)
- SHC2 (SHC adaptor protein 2)
- PIK3R2 (phosphoinositide-3-kinase regulatory subunit 2)
- NUDCD1 (NudC domain containing 1)
- TFAP2C (transcription factor AP-2 gamma)
- XPO1 (exportin 1)
- ERBB4 (erb-b2 receptor tyrosine kinase 4)
- TRIM28 (tripartite motif containing 28)
- ESR1 (estrogen receptor 1)
- PTPN7 (protein tyrosine phosphatase non-receptor type 7)
- ILKAP (ILK associated serine/threonine phosphatase)
- SH3GL1 (SH3 domain containing GRB2 like 1, endophilin A2)
- NRG2 (neuregulin 2)
- SH3GLB1 (SH3 domain containing GRB2 like, endophilin B1)
- FYN (FYN proto-oncogene, Src family tyrosine kinase)
- GAPDH (glyceraldehyde-3-phosphate dehydrogenase)
- DLG3 (discs large MAGUK scaffold protein 3)
- PIK3CD (phosphatidylinositol-4,5-bisphosphate 3-kinase catalytic subunit delta)
- PLCG2 (phospholipase C gamma 2)
- PTPN12 (protein tyrosine phosphatase non-receptor type 12)
- PIK3CB (phosphatidylinositol-4,5-bisphosphate 3-kinase catalytic subunit beta)
- NRG1 (neuregulin 1)
- STAT5A (signal transducer and activator of transcription 5A)
- NEDD4 (NEDD4 E3 ubiquitin protein ligase)
- PTPN20 (protein tyrosine phosphatase non-receptor type 20)
- MTMR2 (myotubularin related protein 2)
- DLG2 (discs large MAGUK scaffold protein 2)
- ADAM17 (ADAM metallopeptidase domain 17)
- EGFR (epidermal growth factor receptor)
- TAB1 (TGF-beta activated kinase 1 (MAP3K7) binding protein 1)
- PTPN11 (protein tyrosine phosphatase non-receptor type 11)
- RASA1 (RAS p21 protein activator 1)
- DUSP6 (dual specificity phosphatase 6)
- MAGI2 (membrane associated guanylate kinase, WW and PDZ domain containing 2)
- MDM2 (MDM2 proto-oncogene)
- GOLM1 (golgi membrane protein 1)
- NCOR1 (nuclear receptor corepressor 1)
- BYSL (bystin like)
- DUSP21 (dual specificity phosphatase 21)
- CCN2 (cellular communication network factor 2)
- STAT5B (signal transducer and activator of transcription 5B)
- TROAP (trophinin associated protein)
- YAP1 (Yes1 associated transcriptional regulator)
- STYX (serine/threonine/tyrosine interacting protein)
- PPM1A (protein phosphatase, Mg2+/Mn2+ dependent 1A)
- HSP90AB1 (heat shock protein 90 alpha family class B member 1)
- PIK3CA (phosphatidylinositol-4,5-bisphosphate 3-kinase catalytic subunit alpha)
- CRK (CRK proto-oncogene, adaptor protein)
- USP8 (ubiquitin specific peptidase 8)
- NRG4 (neuregulin 4)
- PIAS4 (protein inhibitor of activated STAT 4)
- TRAF6 (TNF receptor associated factor 6)
- SHC1 (SHC adaptor protein 1)
- DLG4 (discs large MAGUK scaffold protein 4)
- DLG1 (discs large MAGUK scaffold protein 1)
- NEDD4L (NEDD4 like E3 ubiquitin protein ligase)
- MUC1 (mucin 1, cell surface associated)
- TFAP2A (transcription factor AP-2 alpha)
- VANGL1 (VANGL planar cell polarity protein 1)
- PIAS3 (protein inhibitor of activated STAT 3)
- WWP1 (WW domain containing E3 ubiquitin protein ligase 1)
- PTPDC1 (protein tyrosine phosphatase domain containing 1)
- NCK2 (NCK adaptor protein 2)
- DUSP10 (dual specificity phosphatase 10)
- CFL1 (cofilin 1)
- NRG3 (neuregulin 3)
- SNTB2 (syntrophin beta 2)
